Gene set: conical incisor
Species: Homo sapiens
Database: Harmonizome dataset HPO Gene-Disease Associations
Description: An abnormal conical morphology of the incisor tooth. (Human Phenotype Ontology, HP_0011065)
Link: http://compbio.charite.de/hpoweb/showterm?id=HP:0011065
Set type: phenotype
Association: gene-phenotype associations by mapping disease genes to disease phenotypes
Measurement: association by data aggregation

Genes (7):
- B3GLCT (beta 3-glucosyltransferase)
- CCBE1 (collagen and calcium binding EGF domains 1)
- FGF10 (fibroblast growth factor 10)
- FGFR2 (fibroblast growth factor receptor 2)
- FGFR3 (fibroblast growth factor receptor 3)
- IKBKG (inhibitor of nuclear factor kappa B kinase regulatory subunit gamma)
- WNT10A (Wnt family member 10A)
